HIR complex
Homo sapiens, Gene Ontology annotations

A protein complex proposed to be involved in replication-independent nucleosome assembly, by promoting histone deposition onto DNA. For example, in Saccharomyces, the complex contains Hir1p, Hir2p, Hir3p, and Hpc2p.

Identifier: GO:0000417
Synonyms: HIRA complex
Parent terms: is a protein-containing complex
Aspect: cellular component
Evidence codes: IBA biological aspect of ancestor; IPI physical interaction

Genes annotated directly (4):
- CABIN1 (calcineurin binding protein 1): part of, IPI PMID:30082790
- HIRA (histone cell cycle regulator): part of, IPI PMID:30082790; IBA
- UBN1 (ubinuclein 1): part of, IPI PMID:30082790
- UBN2 (ubinuclein 2): part of, IPI PMID:30082790
